Chediak-Higashi syndrome
Drosophila melanogaster, Alliance of Genome Resources disease annotations

A syndrome characterized by oculocutaneous albinism, immune deficiency, coagulation deficiency and neuropathy and that has material basis in homozygous or compound heterozygous mutation in the lysosomal trafficking regulator gene (LYST) on chromosome 1q42.

Identifier: DOID:2935
Synonyms: Chediak - Steinbrinck anomaly; Chediak-Steinbrinck-Higashi syndrome; CHS; Chédiak-Higashi syndrome; neutropenia and hyperlymphocytosis with large granular lymphocytes; oculocutaneous albinism with leukocyte defect
Parent terms: is a autosomal recessive disease; is a phagocyte bactericidal dysfunction; is a Syndromic Oculocutaneous Albinism; is a Hereditary Autoinflammatory Diseases
Evidence codes: IEA electronic annotation

Associated genes (2):
- mv (mauve): implicated, CEA (Df(3L)R-G7|mv<ros>) PMID:33725482; CEC (Df(3L)R-G7|mv<ros>) PMID:33725482; CEA (mv<ros>) PMID:33725482; 7 more | implicated via orthology, IEA based on LYST (Hsa), Lyst (Mmu), Lyst (Rno)
- bchs (blue cheese): implicated via orthology, IEA based on BPH1 (Sce)
